DMBX1 (diencephalon/mesencephalon homeobox 1)
Homo sapiens, ChEA3 tissue library, adipose

Content: genes co-expressed with the factor in samples of this tissue

Co-expressed genes (300):
VAX1, KLK3, PRR21, SLC5A5, NAT16, TLX1, LDHBP1, GABRQ, RP11-1379J22.7, AL356289.1, C13orf42, C19orf84, HAP1, RHBG, MPIG6B, SCGB3A2, RP11-240B13.2, AC009299.4, HTR1E, C3P1, KRT9, AC018865.5, CALB1, ABHD12B, PRR19,
HMGB1P39, PRR20C, REXO1L1P, SSX4, SSX4B, OR1M1, MROH3P, ALG3P1, RIMS2, NUTM1, SPANXN2, AMHR2, RP11-404K5.2, RP11-147B8.4, CYP2A13, NIBAN3, ZNF556, FOXG1, ITIH6, CATSPERG, GOLGA6D, CYP2F1, CABP2, PLEKHD1, GABRP,
HHLA1, MUCL3, CYP8B1, RP11-1023L17.2, ZIC3, GOLGA6L7, HRG, LRTOMT, MAP3K15, RSPH10B2, MAST1, OR7E145P, GOLGA6L1, LMX1B, KLF2P4, OR7E129P, GARIN6, HM190170.1, PTGES3L, KCNA7, ZDHHC22, PRR30, KLK6, SPATA31E2P, CFAP74,
RP11-566K19.12, CDHR4, OTOG, SFTPB, MUC17, NCAN, DNAJB8, SLC12A3, U82695.5, RP11-216N14.5, MTCO1P25, RP11-432M8.5, RP11-382D8.5, STRC, LRRK1, FGD5P1, POU2AF1, DPYSL5, NADSYN1, ST8SIA5, RP11-798K23.3, B3GALT5, MYT1L, AC069513.1, RP11-624J6.2,
SPANXN1, EIF4E1B, ERVW-2, CRX, IGFL1, SPATA31A7, LL0XNC01-16G2.1, AC023491.2, COX6B2, MROH7, LRFN2, SCN2B, MAS1, HHLA2, PCSK5, KLF2P2, CHRNB4, SPATA31D3, RP1L1, HTR1A, PCDH11X, TMEM91, OR2AT2P, TLCD3B, SLC35E3,
AP005901.1, RP11-390M11.1, KIR3DL3, ZNF620, CA5A, KRT16P3, TERB1, RPS6P20, ZNF716, IFNL3, GPR26, SULT2A1, SDR42E2, IZUMO2, ASIC4, TSPAN10, C20orf144, MTCO3P4, SLC26A8, PHOX2B, PROM2, CYP2B6, MUC12, RP11-24M17.5, MTCO1P1,
GOLGA6L22, MDS2, NOS1, RP11-823P9.3, RP11-483E23.2, RP11-305F5.2, FAM169BP, LHFPL4, CIMIP5, DAND5, FUT3, SLC22A11, SLC13A5, CYP2A7P1, RP5-1000K24.2, CACNA1F, DNAH2, KLK2, LRTM2, ATP9B, CT476828.20, SH2D3A, ATXN3, AC105339.1, BCL2L15,
USP17L2, POM121L3P, HTR1D, KIR3DL2, AQP6, IGFN1, GPR82, RP11-989E6.11, TMEM182, OR7D2, KRTAP10-9, RPL39L, ZFHX2, ACBD7, PLA2G2D, AGBL4, MUC3A, MOBP, LPO, C2CD3, TAS1R2, CYSLTR1, PCDH11Y, CFAP54, ZNF843,
SPIRE2, CFAP92, RSPH6A, RUFY4, TCF23, PDE4C, CACNG8, ELOCP33, CCDC27, TNFRSF13B, MYO1A, ZC3H12D, EMX1, PPP2R2C, ABCD1P2, HSPB9, GRM6, C12orf76, SGSM1, GFY, FAM227A, HAMP, USP17L23, MUC4, SPATA31B1P,
U82671.8, DBF4B, CFAP99, MSANTD1, FAM221B, AC110926.4, FIRRM, SULT1B1, DAO, HTR3C, C4orf36, SPACA6, NPAP1, AC139712.2, CALN1, TUBB4A, MCF2L2, P2RX5-TAX1BP3, RP11-153I24.5, SSX13P, ORC4, ELMOD1, GRM4, ORC6, PRSS40A,
NOS2P3, SPATA31E1, MAGEC3, CEACAM22P, KCNJ9, CCDC150, IGHVII-30-43, KRTAP10-11, PACRGL, KLK4, TBC1D21, LRRC57, ZNF859P, MTND5P21, BCL2L14, CCER1, ASTN2, SLC27A5, MYADML, ACTL11P, MFRP, TTBK1, UTS2B, AL023806.1, ZNF665,
KRTAP10-10, FSIP2, GABRB2, CYP4F8, RTL4, TMEM52B, SPC25, DMP1, C16orf96, SVOP, OR6D1P, RASEF, ADAM3A, TMEM212, SRRM1P3, SLC2A11, RP11-231P20.2, SSX2B, TNFRSF9, TTLL2, SRRM4, DUOX2, MUC6, SLC22A8, RP11-797H7.1
